# small nucleolar ribonucleoprotein complex (GO:0005732)

Organism: Drosophila melanogaster
Source: FlyEnrichr library GO Cellular Component 2018
Set type: genes annotated to a Gene Ontology cellular component

Genes (10):
- CG10341 (uncharacterized protein)
- CG10909 (uncharacterized protein)
- CG9344 (uncharacterized protein)
- Fib (Fibrillarin)
- Gar1 (Gar1 ribonucleoprotein)
- hoip (hoi-polloi)
- NHP2 (NHP2)
- nop5 (nop5)
- Nop56 (Nop56)
- U3-55K (U3 small nuclear riboprotein factor 55K)
